RIMS1 (Homo sapiens): relations recorded in MSigDB transcription factor motif sets

RIMS1 has its expression controlled by BACH2; CEBPA; CRX; DDIT3; EGR2; GATA1; GTF3A; JUN; MAZ; MYB; NHLH1; POU3F1; PTF1A; REPIN1; SMAD1; SMAD3; SP1; SPZ1; SRF; STAT3; TEF; YY1; ZEB1.